microRNA set: GGGUUGG
Species: Gallus gallus
Database: miEAA, miRBase Seed family mature

microRNAs (1):
- gga-miR-7449-3p
